# Cellular hexose transport

Organism: Rattus norvegicus
Source: Reactome, Enrichment Map gene sets
Note: members projected from human orthologs

Genes (18):
Slc2a12 Slc2a7 Slc5a10 Slc2a4 Slc2a3 Slc2a2 Slc5a1 Slc5a9 Fgf21 Slc5a2 Slc2a1 Slc2a8 Slc60a2b Slc50a1 Slc2a9 Slc5a4 Slc2a10 Slc45a3

Identifier: 10184855
